Organism: Homo sapiens
Source: CellMarker 2.0
Tissue: Sputum
Condition: normal

Marker genes (5):
- JCHAIN (joining chain of multimeric IgA and IgM): experiment (PMID 32603604)
- IRF4 (interferon regulatory factor 4): experiment (PMID 32603604)
- GZMB (granzyme B): experiment (PMID 32603604)
- MZB1 (marginal zone B and B1 cell specific protein): experiment (PMID 32603604)
- TCF4 (transcription factor 4): experiment (PMID 32603604)

Cell type: Plasmacytoid dendritic cell(pDC), Sputum
Cell Ontology: CL:0000784
Papers: Single-Cell Transcriptional Archetypes of Airway Inflammation in Cystic Fibrosis. American journal of respiratory and critical care medicine 2020 (PMID 32603604)
